Organism: Homo sapiens
Source: Human Phenotype Ontology gene annotations

Genes with this phenotype in their diseases (234):
- MTFMT: combined oxidative phosphorylation defect type 15 (OMIM:614947, 1/3)
- MT-TS1 (mitochondrially encoded tRNA serine 1 (UCN)): mitochondrial complex IV deficiency, nuclear type 1 (OMIM:220110); MERRF syndrome (OMIM:545000); MELAS (ORPHA:550, very frequent); 1 more
- MDH2: developmental and epileptic encephalopathy, 51 (OMIM:617339, 3/3)
- NDUFA6: mitochondrial complex I deficiency, nuclear type 33 (OMIM:618253, 1/4)
- GOT2: developmental and epileptic encephalopathy, 82 (OMIM:618721, 4/4)
- NARS2: combined oxidative phosphorylation defect type 24 (OMIM:616239)
- LDB3: cardiomyopathy, dilated, 2l (OMIM:621237, 1/2)
- NDUFS8: mitochondrial complex I deficiency, nuclear type 2 (OMIM:618222, 1/1)
- NGLY1: congenital disorder of deglycosylation 1 (OMIM:615273, 2/4)
- NDUFAF6 (NADH:ubiquinone oxidoreductase complex assembly factor 6): mitochondrial complex I deficiency, nuclear type 17 (OMIM:618239, 2/2)
- TUFM: combined oxidative phosphorylation defect type 4 (OMIM:610678)
- MT-TQ: MELAS (ORPHA:550, very frequent)
- NSUN3: combined oxidative phosphorylation deficiency 48 (OMIM:619012, 1/1)
- COX11: mitochondrial complex IV deficiency, nuclear type 23 (OMIM:620275, 2/2)
- C1QBP: combined oxidative phosphorylation deficiency 33 (OMIM:617713, 3/4)
- COX18: mitochondrial complex IV deficiency nuclear type 25 (OMIM:621487, 1/1)
- TK2: autosomal recessive progressive external ophthalmoplegia with mitochondrial DNA deletions 3 (OMIM:617069, 1/2)
- ACACA: acetyl-coa carboxylase deficiency (OMIM:613933, 1/1)
- NDUFC2: mitochondrial complex I deficiency, nuclear type 36 (OMIM:619170, 3/3)
- SLC7A7: lysinuric protein intolerance (OMIM:222700)
- NFS1 (NFS1 cysteine desulfurase): combined oxidative phosphorylation deficiency 52 (OMIM:619386, 6/6)
- OPA1 (OPA1 mitochondrial dynamin like GTPase): mitochondrial DNA depletion syndrome 14 (OMIM:621481, 2/2); mitochondrial DNA depletion syndrome 14B (cardioencephalomyopathic type) (OMIM:616896, 2/2)
- GLRX5: Childhood-onset spasticity with hyperglycinemia (ORPHA:401866); spasticity-ataxia-gait anomalies syndrome (OMIM:616859, 4/7)
- AIFM1: Severe X-linked mitochondrial encephalomyopathy (ORPHA:238329, frequent); severe X-linked mitochondrial encephalomyopathy (OMIM:300816, 2/2)
- MT-ND2: Mitochondrial DNA-associated Leigh syndrome (ORPHA:255210, frequent)
- SLC25A42: metabolic crises, recurrent, with variable encephalomyopathic features and neurologic regression (OMIM:618416, 1/1)
- PC: pyruvate carboxylase deficiency disease (OMIM:266150)
- CARS2: Combined oxidative phosphorylation defect type 27 (ORPHA:477774, frequent); combined oxidative phosphorylation defect type 27 (OMIM:616672, 1/2)
- WARS2: WARS2-related combined oxidative phosphorylation defect (ORPHA:572798, frequent); neurodevelopmental disorder, mitochondrial, with abnormal movements and lactic acidosis, with or without seizures (OMIM:617710)
- TARS2: combined oxidative phosphorylation defect type 21 (OMIM:615918, 1/1)
- MT-TP: MERRF syndrome (OMIM:545000)
- UQCRC2: mitochondrial complex III deficiency nuclear type 5 (OMIM:615160, 3/3)
- TXN2 (thioredoxin 2): Combined oxidative phosphorylation defect type 29 (ORPHA:478029, very frequent); combined oxidative phosphorylation deficiency 29 (OMIM:616811)
- GTPBP3: combined oxidative phosphorylation defect type 23 (OMIM:616198, 12/12)
- NDUFV1 (NADH:ubiquinone oxidoreductase core subunit V1): mitochondrial complex I deficiency, nuclear type 4 (OMIM:618225, 2/3)
- MT-ATP6: Mitochondrial DNA-associated Leigh syndrome (ORPHA:255210, frequent); MT-ATP6-related mitochondrial spastic paraplegia (ORPHA:320360)
- MRPL44 (mitochondrial ribosomal protein L44): infantile hypertrophic cardiomyopathy due to MRPL44 deficiency (OMIM:615395, 1/2)
- LIAS: lipoic acid synthetase deficiency (OMIM:614462, 1/1)
- LETM1: neurodegeneration, childhood-onset, with multisystem involvement due to mitochondrial dysfunction (OMIM:620089, 8/12)
- MT-TL1: Mitochondrial DNA-associated Leigh syndrome (ORPHA:255210, frequent); MERRF syndrome (OMIM:545000); MELAS (ORPHA:550, very frequent); 2 more
- DARS2 (aspartyl-tRNA synthetase 2, mitochondrial): Leukoencephalopathy with brain stem and spinal cord involvement-high lactate syndrome (ORPHA:137898, occasional)
- HPDL: neurodevelopmental disorder with progressive spasticity and brain white matter abnormalities (OMIM:619026, 6/12)
- ACAD9: Acyl-CoA dehydrogenase 9 deficiency (ORPHA:99901, frequent)
- GYS2: glycogen storage disorder due to hepatic glycogen synthase deficiency (OMIM:240600)
- ACAT2: acetyl-CoA acetyltransferase-2 deficiency (OMIM:614055)
- NDUFS2: mitochondrial complex I deficiency, nuclear type 6 (OMIM:618228, 3/6)
- STAT2: primary immunodeficiency with post-measles-mumps-rubella vaccine viral infection (OMIM:616636, 1/2)
- TMEM70: mitochondrial complex V (ATP synthase) deficiency, nuclear type 2 (OMIM:614052)
- RRAGC: Long-Olsen-Distelmaier syndrome (OMIM:620609, 4/4)
- MRPL12: combined oxidative phosphorylation deficiency 45 (OMIM:618951, 1/1)
- DGUOK: autosomal recessive progressive external ophthalmoplegia with mitochondrial DNA deletions 4 (OMIM:617070, 1/6)
- NDUFS3: mitochondrial complex I deficiency, nuclear type 8 (OMIM:618230)
- TACO1: mitochondrial complex IV deficiency, nuclear type 1 (OMIM:220110)
- COX4I1 (cytochrome c oxidase subunit 4I1): mitochondrial complex IV deficiency, nuclear type 16 (OMIM:619060, 1/2)
- LIPT1: lipoyl transferase 1 deficiency (OMIM:616299, 1/1)
- CYC1: mitochondrial complex III deficiency nuclear type 6 (OMIM:615453, 2/2)
- CA5A: hyperammonemic encephalopathy due to carbonic anhydrase VA deficiency (OMIM:615751, 4/4)
- NDUFA9: mitochondrial complex I deficiency, nuclear type 26 (OMIM:618247, 1/1)
- COX6A2: mitochondrial complex IV deficiency, nuclear type 18 (OMIM:619062, 1/1)
- PTPMT1: neurodevelopmental disorder with ataxia and brain abnormalities (OMIM:621199, 4/6)
- NDUFA13: mitochondrial complex I deficiency, nuclear type 28 (OMIM:618249, 2/2)
- MT-TW: Mitochondrial DNA-associated Leigh syndrome (ORPHA:255210, frequent); MELAS (ORPHA:550, very frequent)
- YARS1: neurologic, endocrine, and pancreatic disease, multisystem, infantile-onset 2 (OMIM:619418, 1/1)
- PNPT1: Combined oxidative phosphorylation defect type 13 (ORPHA:319514, very frequent); combined oxidative phosphorylation defect type 13 (OMIM:614932, 2/2)
- PMPCB: multiple mitochondrial dysfunctions syndrome 6 (OMIM:617954, 3/5)
- MT-ND5: Mitochondrial DNA-associated Leigh syndrome (ORPHA:255210, frequent); MELAS (ORPHA:550, very frequent)
- TEFM: combined oxidative phosphorylation deficiency 58 (OMIM:620451, 7/7)
- BCS1L: mitochondrial complex III deficiency nuclear type 1 (OMIM:124000)
- UQCRH: mitochondrial complex III deficiency, nuclear type 11 (OMIM:620137, 2/2)
- MT-ND6: Mitochondrial DNA-associated Leigh syndrome (ORPHA:255210, frequent); MELAS (ORPHA:550, very frequent)
- NDUFA11: mitochondrial complex I deficiency, nuclear type 14 (OMIM:618236, 7/7)
- COQ4: neonatal encephalomyopathy-cardiomyopathy-respiratory distress syndrome (OMIM:616276, 20/24)
- COX6B1: mitochondrial complex IV deficiency, nuclear type 1 (OMIM:220110); mitochondrial complex IV deficiency, nuclear type 7 (OMIM:619051, 3/3)
- PET100: mitochondrial complex IV deficiency, nuclear type 12 (OMIM:619055, 11/11)
- MT-TV: Mitochondrial DNA-associated Leigh syndrome (ORPHA:255210, frequent)
- MPV17: mitochondrial DNA depletion syndrome 6 (hepatocerebral type) (OMIM:256810, 29/40)
- ISCA1: Multiple mitochondrial dysfunctions syndrome type 5 (ORPHA:569274, frequent); multiple mitochondrial dysfunctions syndrome 5 (OMIM:617613)
- TMEM126B: mitochondrial complex I deficiency, nuclear type 29 (OMIM:618250, 3/3)
- NDUFB9: mitochondrial complex I deficiency, nuclear type 24 (OMIM:618245, 1/1)
- AARS2: combined oxidative phosphorylation defect type 8 (OMIM:614096, 1/2)
- DLD: Pyruvate dehydrogenase E3 deficiency (ORPHA:2394, very frequent)
- ATP5F1A: mitochondrial complex V (ATP synthase) deficiency, nuclear type 4A (OMIM:620358, 1/3)
- MT-TF: MERRF syndrome (OMIM:545000); MELAS (ORPHA:550, very frequent)
- TRMT5 (tRNA methyltransferase 5): combined oxidative phosphorylation defect type 26 (OMIM:616539, 2/2)
- DNM1L: encephalopathy, lethal, due to defective mitochondrial peroxisomal fission 1 (OMIM:614388, 4/7); DNM1L-related encephalopathy due to mitochondrial and peroxisomal fission defect (ORPHA:330050, frequent)
- COX14: mitochondrial complex IV deficiency, nuclear type 10 (OMIM:619053, 1/1)
- LDHA: glycogen storage disease due to lactate dehydrogenase M-subunit deficiency (OMIM:612933)
- MRPS22: hypotonia with lactic acidemia and hyperammonemia (OMIM:611719)
- ADAMTS13: congenital thrombotic thrombocytopenic purpura (OMIM:274150)
- SLC31A1: neurodegeneration and seizures due to copper transport defect (OMIM:620306, 2/2)
- NAXE: encephalopathy, progressive, early-onset, with brain edema and/or leukoencephalopathy, 1 (OMIM:617186, 2/2)
- COX5A: mitochondrial complex IV deficiency, nuclear type 20 (OMIM:619064, 2/2)
- MRPS14: combined oxidative phosphorylation deficiency 38 (OMIM:618378, 1/1)
- COX15: mitochondrial complex IV deficiency, nuclear type 1 (OMIM:220110)
- GK: inborn glycerol kinase deficiency (OMIM:307030, 1/1)
- UQCC3: mitochondrial complex III deficiency nuclear type 9 (OMIM:616111, 1/1)
- FBXL4: mitochondrial DNA depletion syndrome 13 (OMIM:615471, 99/99)
- SDHA: mitochondrial complex II deficiency, nuclear type 1 (OMIM:252011, 1/1)
- MT-ND1: Mitochondrial DNA-associated Leigh syndrome (ORPHA:255210, frequent); MELAS (ORPHA:550, very frequent)
- HMGCL: 3-hydroxy-3-methylglutaric aciduria (ORPHA:20, frequent); 3-hydroxy-3-methylglutaric aciduria (OMIM:246450, 7/12)
- RARS1: RARS-related autosomal recessive hypomyelinating leukodystrophy (ORPHA:438114, occasional)
- PCK1: Phosphoenolpyruvate carboxykinase deficiency (ORPHA:2880, frequent)
- MT-TK: Mitochondrial DNA-associated Leigh syndrome (ORPHA:255210, frequent); MERRF syndrome (OMIM:545000); Mitochondrial DNA-related cardiomyopathy and hearing loss (ORPHA:1349, frequent)
- MT-ND4: Mitochondrial DNA-associated Leigh syndrome (ORPHA:255210, frequent); MELAS (ORPHA:550, very frequent)
- SURF1: mitochondrial complex IV deficiency, nuclear type 1 (OMIM:220110); Charcot-Marie-Tooth disease type 4K (OMIM:616684)
- AGK: Sengers syndrome (OMIM:212350)
- DNAJC19: Dilated cardiomyopathy with ataxia (ORPHA:66634, frequent)
- NDUFS1: mitochondrial complex I deficiency, nuclear type 5 (OMIM:618226, 3/3)
- MT-TI (mitochondrially encoded tRNA isoleucine): MERRF syndrome (OMIM:545000)
- MECP2: Rett syndrome (ORPHA:778, occasional)
- LONP1: Pyruvate dehydrogenase E1-alpha deficiency (ORPHA:79243, very frequent)
- MT-TL2 (mitochondrially encoded tRNA leucine 2 (CUN)): Mitochondrial DNA-related progressive external ophthalmoplegia (ORPHA:663, frequent)
- GFM1: hepatoencephalopathy due to combined oxidative phosphorylation defect type 1 (OMIM:609060)
- OGDH: oxoglutaricaciduria (OMIM:203740, 2/2)
- OCRL: Oculocerebrorenal syndrome of Lowe (ORPHA:534, occasional)
- TANGO2: Recurrent metabolic encephalomyopathic crises-rhabdomyolysis-cardiac arrhythmia-intellectual disability syndrome (ORPHA:480864, very frequent); recurrent metabolic encephalomyopathic crises-rhabdomyolysis-cardiac arrhythmia-intellectual disability syndrome (OMIM:616878, 9/11)
- MT-TH: MERRF syndrome (OMIM:545000); MELAS (ORPHA:550, very frequent)
- FASTKD5: (OMIM:621431, 2/2)
- COQ8A: Autosomal recessive ataxia due to ubiquinone deficiency (ORPHA:139485, occasional); autosomal recessive ataxia due to ubiquinone deficiency (OMIM:612016, 1/2)
- HS6ST2: Paganini-Miozzo syndrome (OMIM:301025, 2/2)
- ALDH6A1: methylmalonate semialdehyde dehydrogenase deficiency (OMIM:614105, 1/1)
- TIMM50: 3-methylglutaconic aciduria type 9 (OMIM:617698, 2/4); 3-methylglutaconic aciduria type 9 (ORPHA:505216, very frequent)
- MRPS7: combined oxidative phosphorylation deficiency 34 (OMIM:617872, 2/2)
- UQCC2: mitochondrial complex III deficiency nuclear type 7 (OMIM:615824, 1/1)
- PDHX: Pyruvate dehydrogenase E3-binding protein deficiency (ORPHA:255182, very frequent)
- HTRA2: 3-methylglutaconic aciduria type 8 (OMIM:617248)
- MRPL39: combined oxidative phosphorylation deficiency 59 (OMIM:620646, 1/3)
- MRPS34: combined oxidative phosphorylation deficiency 32 (OMIM:617664, 6/6)
- NDUFA1: mitochondrial complex I deficiency, nuclear type 12 (OMIM:301020, 1/3)
- KARS1: DEAFNESS, CONGENITAL, AND ADULT-ONSET PROGRESSIVE LEUKOENCEPHALOPATHY (OMIM:619196, 1/1); leukoencephalopathy, progressive, infantile-onset, with or without deafness (OMIM:619147, 4/8)
- MT-CO2 (mitochondrially encoded cytochrome c oxidase II): MELAS (ORPHA:550, very frequent)
- ISCA2: Multiple mitochondrial dysfunctions syndrome type 4 (ORPHA:457406, occasional)
- SYNJ1: developmental and epileptic encephalopathy, 53 (OMIM:617389)
- MT-ND3: Mitochondrial DNA-associated Leigh syndrome (ORPHA:255210, frequent)
- PDHA1: pyruvate dehydrogenase E1-alpha deficiency (OMIM:312170, 2/2); Pyruvate dehydrogenase E1-alpha deficiency (ORPHA:79243, very frequent)
- AMPD1: Adenosine monophosphate deaminase deficiency (ORPHA:45)
- SCO2: mitochondrial complex IV deficiency, nuclear type 1 (OMIM:220110); cardioencephalomyopathy, fatal infantile, due to cytochrome c oxidase deficiency 1 (OMIM:604377, 9/10); Autosomal recessive axonal Charcot-Marie-Tooth disease due to copper metabolism defect (ORPHA:521411, frequent)
- COX10 (cytochrome c oxidase assembly factor heme A:farnesyltransferase COX10): mitochondrial complex IV deficiency, nuclear type 1 (OMIM:220110); mitochondrial complex IV deficiency, nuclear type 3 (OMIM:619046, 2/2)
- SDHB: mitochondrial complex 2 deficiency, nuclear type 4 (OMIM:619224, 1/1)
- PITRM1: spinocerebellar ataxia, autosomal recessive 30 (OMIM:619405, 1/4)
- CLPB: 3-methylglutaconic aciduria, type VIIB (OMIM:616271, 1/5); 3-methylglutaconic aciduria-neonatal cataract-neurologic involvement-congenital neutropenia syndrome (ORPHA:445038, frequent)
- NDUFB8: mitochondrial complex I deficiency, nuclear type 32 (OMIM:618252, 2/2)
- RRM2B: Autosomal dominant progressive external ophthalmoplegia (ORPHA:254892, occasional)
- YARS2: myopathy, lactic acidosis, and sideroblastic anemia 2 (OMIM:613561, 3/3)
- TRMU: acute infantile liver failure due to synthesis defect of mtDNA-encoded proteins (OMIM:613070, 12/12)
- MRPS2: combined oxidative phosphorylation deficiency 36 (OMIM:617950, 2/2)
- YME1L1: optic atrophy 11 (OMIM:617302, 3/4)
- UQCRB: mitochondrial complex III deficiency nuclear type 3 (OMIM:615158, 1/1)
- DTYMK: neurodegeneration, childhood-onset, with progressive microcephaly (OMIM:619847, 2/2)
- HADHB: mitochondrial trifunctional protein deficiency 2 (OMIM:620300, 1/1)
- SLC25A4: Autosomal dominant progressive external ophthalmoplegia (ORPHA:254892, occasional); mitochondrial DNA depletion syndrome 12B (cardiomyopathic type), autosomal recessive (OMIM:615418, 2/2)
- RNASEH1: progressive external ophthalmoplegia with mitochondrial DNA deletions, autosomal recessive 2 (OMIM:616479, 2/4)
- SUCLA2: mitochondrial DNA depletion syndrome, encephalomyopathic form with methylmalonic aciduria (OMIM:612073, 8/10)
- COX20: mitochondrial complex IV deficiency, nuclear type 11 (OMIM:619054, 3/3)
- FASTKD2: mitochondrial complex IV deficiency, nuclear type 1 (OMIM:220110); combined oxidative phosphorylation deficiency 44 (OMIM:618855, 2/3)
- BOLA3: Multiple mitochondrial dysfunctions syndrome type 2 (ORPHA:401874, frequent)
- NDUFA12: mitochondrial complex I deficiency, nuclear type 23 (OMIM:618244, 1/1)
- PRORP: combined oxidative phosphorylation deficiency 54 (OMIM:619737, 1/8)
- FARS2 (phenylalanyl-tRNA synthetase 2, mitochondrial): combined oxidative phosphorylation defect type 14 (OMIM:614946, 2/2)
- UPB1: beta-ureidopropionase deficiency (OMIM:613161, 1/4)
- SFXN4: growth and developmental delay-hypotonia-vision impairment-lactic acidosis syndrome (OMIM:615578, 2/2)
- RARS2: pontocerebellar hypoplasia type 6 (OMIM:611523, 1/3)
- PDSS1: deafness-encephaloneuropathy-obesity-valvulopathy syndrome (OMIM:614651, 2/2)
- ATAD3A: Ocular anomalies-axonal neuropathy-developmental delay syndrome (ORPHA:496790, frequent); pontocerebellar hypoplasia, hypotonia, and respiratory insufficiency syndrome, neonatal lethal (OMIM:618810, 17/19); Harel-Yoon syndrome (OMIM:617183, 4/5)
- NDUFAF1 (NADH:ubiquinone oxidoreductase complex assembly factor 1): mitochondrial complex I deficiency, nuclear type 11 (OMIM:618234)
- ACAT1: Beta-ketothiolase deficiency (ORPHA:134, occasional)
- PPCS (phosphopantothenoylcysteine synthetase): cardiomyopathy, dilated, 2c (OMIM:618189, 3/5)
- LYRM7: mitochondrial complex III deficiency nuclear type 8 (OMIM:615838, 1/1)
- LRPPRC: congenital lactic acidosis, Saguenay-Lac-Saint-Jean type (OMIM:220111, 10/10); Congenital lactic acidosis, Saguenay-Lac-Saint-Jean type (ORPHA:70472, very frequent)
- SOD1: spastic tetraplegia and axial hypotonia, progressive (OMIM:618598, 1/1)
- NFU1: Multiple mitochondrial dysfunctions syndrome type 1 (ORPHA:401869, frequent); multiple mitochondrial dysfunctions syndrome 1 (OMIM:605711, 11/11)
- POLG: mitochondrial DNA depletion syndrome 4a (OMIM:203700, 1/3); sensory ataxic neuropathy, dysarthria, and ophthalmoparesis (OMIM:607459); Autosomal dominant progressive external ophthalmoplegia (ORPHA:254892, occasional); 3 more
- MTO1: mitochondrial hypertrophic cardiomyopathy with lactic acidosis due to MTO1 deficiency (OMIM:614702, 3/3)
- ATPAF2: mitochondrial complex V (ATP synthase) deficiency, nuclear type 1 (OMIM:604273, 1/1)
- NDUFA8: mitochondrial complex I deficiency, nuclear type 37 (OMIM:619272, 1/1)
- TWNK: Perrault syndrome 5 (OMIM:616138); sensory ataxic neuropathy, dysarthria, and ophthalmoparesis (OMIM:607459); Autosomal dominant progressive external ophthalmoplegia (ORPHA:254892, occasional); 2 more
- TIMM22: combined oxidative phosphorylation deficiency 43 (OMIM:618851, 1/1)
- POLG2: mitochondrial DNA depletion syndrome 16 (hepatic type) (OMIM:618528, 1/1); progressive external ophthalmoplegia with mitochondrial DNA deletions, autosomal dominant 4 (OMIM:610131); Autosomal dominant progressive external ophthalmoplegia (ORPHA:254892, occasional)
- LIPT2: encephalopathy, neonatal severe, with lactic acidosis and brain abnormalities (OMIM:617668, 3/3)
- SCO1: mitochondrial complex IV deficiency, nuclear type 1 (OMIM:220110); mitochondrial complex IV deficiency, nuclear type 4 (OMIM:619048, 2/2)
- MT-CO1: MELAS (ORPHA:550, very frequent)
- UQCRQ: mitochondrial complex III deficiency nuclear type 4 (OMIM:615159, 20/20)
- POLRMT: combined oxidative phosphorylation deficiency 55 (OMIM:619743, 2/8)
- PUS1: myopathy, lactic acidosis, and sideroblastic anemia 1 (OMIM:600462, 1/2)
- SUCLG1 (succinate-CoA ligase GDP/ADP-forming subunit alpha): Fatal infantile lactic acidosis with methylmalonic aciduria (ORPHA:17, frequent)
- MICOS13: combined oxidative phosphorylation deficiency 37 (OMIM:618329, 2/2)
- FDX2: mitochondrial myopathy, episodic, with optic atrophy and reversible leukoencephalopathy (OMIM:251900, 1/1)
- MIPEP: lethal left ventricular non-compaction-seizures-hypotonia-cataract-developmental delay syndrome (OMIM:617228, 4/4)
- MPC1 (mitochondrial pyruvate carrier 1): mitochondrial pyruvate carrier deficiency (OMIM:614741)
- PDP1: Pyruvate dehydrogenase phosphatase deficiency (ORPHA:79246, frequent)
- MT-CO3: MELAS (ORPHA:550, very frequent)
- SLC25A12: developmental and epileptic encephalopathy, 39 (OMIM:612949, 1/1)
- LARS2: hydrops-lactic acidosis-sideroblastic anemia-multisystemic failure syndrome (OMIM:617021, 1/1)
- CHCHD10: autosomal dominant mitochondrial myopathy with exercise intolerance (OMIM:616209); Autosomal dominant mitochondrial myopathy with exercise intolerance (ORPHA:457050, frequent)
- ISCU: hereditary myopathy with lactic acidosis due to ISCU deficiency (OMIM:255125)
- HIBCH (3-hydroxyisobutyryl-CoA hydrolase): Neurodegeneration due to 3-hydroxyisobutyryl-CoA hydrolase deficiency (ORPHA:88639, frequent)
- CYP27A1: Cerebrotendinous xanthomatosis (ORPHA:909, occasional)
- PET117: mitochondrial complex IV deficiency, nuclear type 19 (OMIM:619063, 2/2)
- HSPD1: leukodystrophy, hypomyelinating, 4 (OMIM:612233, 4/10)
- NADK2: progressive encephalopathy with leukodystrophy due to DECR deficiency (OMIM:616034, 2/2)
- SERAC1: 3-methylglutaconic aciduria with deafness, encephalopathy, and Leigh-like syndrome (OMIM:614739, 14/15)
- MRPS28 (mitochondrial ribosomal protein S28): combined oxidative phosphorylation deficiency 47 (OMIM:618958, 1/1)
- PLPBP: epilepsy, early-onset, vitamin B6-dependent (OMIM:617290, 4/6)
- NDUFAF4: mitochondrial complex I deficiency, nuclear type 15 (OMIM:618237, 9/9)
- KLC4: early-childhood-onset neurodegeneration with retinitis pigmentosa, sensorineural hearing loss, and demyelinating peripheral neuropathy (OMIM:621129, 1/3)
- PNPLA8: mitochondrial myopathy-lactic acidosis-deafness syndrome (OMIM:251950, 1/1)
- EARS2: leukoencephalopathy-thalamus and brainstem anomalies-high lactate syndrome (OMIM:614924)
- SLC25A10: mitochondrial DNA depletion syndrome 19 (OMIM:618972, 1/1)
- TPK1: childhood encephalopathy due to thiamine pyrophosphokinase deficiency (OMIM:614458, 2/5)
- COQ9: encephalopathy-hypertrophic cardiomyopathy-renal tubular disease syndrome (OMIM:614654)
- MT-TS2: MERRF syndrome (OMIM:545000); MELAS (ORPHA:550, very frequent)
- TSFM (Ts translation elongation factor, mitochondrial): fatal mitochondrial disease due to combined oxidative phosphorylation defect type 3 (OMIM:610505, 2/2)
- IFT56: biliary, renal, neurologic, and skeletal syndrome (OMIM:619534, 1/6)
- RMND1: combined oxidative phosphorylation defect type 11 (OMIM:614922, 4/4)
- PCK2 (phosphoenolpyruvate carboxykinase 2, mitochondrial): Phosphoenolpyruvate carboxykinase deficiency (ORPHA:2880, frequent)
- HSD17B10: HSD10 disease, infantile type (ORPHA:391428, very frequent)
- PHKG2: glycogen storage disease IXc (OMIM:613027, 1/2)
- IARS2 (isoleucyl-tRNA synthetase 2, mitochondrial): Leigh syndrome (ORPHA:506, very frequent)
- AMPD3: Adenosine monophosphate deaminase deficiency (ORPHA:45)
- COX8A: mitochondrial complex IV deficiency, nuclear type 15 (OMIM:619059, 1/1)
- PNPO (pyridoxamine 5'-phosphate oxidase): Pyridoxamine-5-phosphate deficiency-developmental and epileptic encephalopathy (ORPHA:79096, frequent); pyridoxal phosphate-responsive seizures (OMIM:610090)
- ECHS1: mitochondrial short-chain Enoyl-Coa hydratase 1 deficiency (OMIM:616277, 2/2)
- PDSS2: coenzyme Q10 deficiency, primary, 3 (OMIM:614652, 1/1)
- MT-TN: mitochondrial complex IV deficiency, nuclear type 1 (OMIM:220110); Mitochondrial DNA-related progressive external ophthalmoplegia (ORPHA:663, frequent)
- IBA57: Multiple mitochondrial dysfunctions syndrome type 3 (ORPHA:363424, frequent)
- MRPL3: combined oxidative phosphorylation defect type 9 (OMIM:614582, 4/4)
- SARS2: hyperuricemia-pulmonary hypertension-renal failure-alkalosis syndrome (OMIM:613845, 3/3)
- TRMT10C: combined oxidative phosphorylation defect type 30 (OMIM:616974, 2/2)
- GFM2: Combined oxidative phosphorylation defect type 39 (ORPHA:565624, occasional); combined oxidative phosphorylation deficiency 39 (OMIM:618397)
- MRPS16: combined oxidative phosphorylation defect type 2 (OMIM:610498, 1/1)
- MTRFR: combined oxidative phosphorylation defect type 7 (OMIM:613559, 1/1)
- SLC25A3: Cardiomyopathy-hypotonia-lactic acidosis syndrome (ORPHA:91130, very frequent)
- SLC25A26: combined oxidative phosphorylation deficiency 28 (OMIM:616794)
- NAXD: NAD(P)HX dehydratase deficiency (ORPHA:555402, frequent); NAD(P)HX dehydratase deficiency (OMIM:618321, 1/6)

Genes in whose patients this phenotype was looked for and not seen (11):
- CRAT (carnitine O-acetyltransferase): neurodegeneration with brain iron accumulation 8 (OMIM:617917, 0/1)
- COX18 : Charcot-Marie-tooth disease axonal type 2MM (OMIM:621488, 0/1)
- PRSS12 (serine protease 12): intellectual developmental disorder, autosomal recessive 1 (OMIM:249500, 0/4)
- PPFIA3 (PPFI scaffold protein A3): PPFIA3-related neurodevelopmental disorder (OMIM:621122, 0/1)
- AMPD2 (adenosine monophosphate deaminase 2): pontocerebellar hypoplasia type 9 (OMIM:615809, 0/8)
- NEUROG3 (neurogenin 3): congenital malabsorptive diarrhea 4 (OMIM:610370, 0/2)
- DARS2 : Charcot-Marie-tooth disease axonal type 2LL (OMIM:621485, 0/3)
- RTN2 (reticulon 2): hereditary spastic paraplegia 12 (OMIM:604805, 0/1)
- FDXR (ferredoxin reductase): multiple mitochondrial dysfunctions syndrome 9B (OMIM:620887, 0/3)
- CDK5 (cyclin dependent kinase 5): lissencephaly 7 with cerebellar hypoplasia (OMIM:616342, 0/10)
- ELFN1 (extracellular leucine rich repeat and fibronectin type III domain containing 1): Dursun-Ozgul neurodevelopmental syndrome (OMIM:621344, 0/1)

Further genes annotated to more specific terms (1):
- PYGL (glycogen phosphorylase L)

Phenotype: Increased circulating lactate concentration
Abnormally increased level of blood lactate (2-hydroxypropanoic acid). Lactate is produced from pyruvate by lactate dehydrogenase during normal metabolism. The terms lactate and lactic acid are often used interchangeably but lactate (the component measured in blood) is strictly a weak base whereas lactic acid is the corresponding acid. Lactic acidosis is often used clinically to describe elevated lactate but should be reserved for cases where there is a corresponding acidosis (pH below 7.35).
Identifier: HP:0002151
Synonyms: Increased blood lactate; Increased serum lactate
Parent terms: is a Acidosis
Child terms with annotated genes: Postprandial hyperlactemia (1)
